GO term: MHC class Ib protein binding
Species: Rattus norvegicus
Database: Gene Ontology annotations
Description: Binding to a major histocompatibility complex class Ib molecules.
Identifier: GO:0023029
Parent terms: is a MHC protein binding
Child terms with annotated genes: MHC class Ib protein binding, via antigen binding groove (2)
Aspect: molecular function
Evidence codes: ISO sequence orthology

Genes annotated directly (2):
- Tap1 (transporter 1, ATP binding cassette subfamily B member): enables, ISO
- Tap2 (transporter 2, ATP binding cassette subfamily B member): enables, ISO

Further genes annotated to more specific terms (2):
Cyrib, Klrd1
